Disease: Rafiq syndrome
Species: Homo sapiens
Database: Alliance of Genome Resources disease annotations
Description: An autosomal recessive intellectual developmental disorder that is characterized by variably impaired intellectual and motor development, a characteristic facial dysmorphism, truncal obesity, and hypotonia and that has material basis in homozygous mutation in the MAN1B1 gene on chromosome 9q34.
Identifier: DOID:0081097
Synonyms: CDG2U; MAN1B1-CDG; MAN1B1-RELATED CONDITION; MAN1B1-RELATED DISORDER; Mental Retardation, Autosomal Recessive 15; MRT15
Parent terms: is a autosomal recessive intellectual developmental disorder
Evidence codes: IAGP association of genotype and phenotype

Associated genes (1):
- MAN1B1 (mannosidase alpha class 1B member 1): implicated, IAGP
